early-onset dystonia and/or spastic paraplegia
Caenorhabditis elegans, Alliance of Genome Resources disease annotations

A dystonia characterized by variable onset of dystonia, spasticity, or both that has material basis in heterozygous mutation in the ATP5MC3 gene on chromosome 2q31.1.

Identifier: DOID:0070445
Synonyms: ATP5G3-ASSOCIATED DISORDER; DYTSPG
Parent terms: is a autosomal dominant disease; is a hereditary spastic paraplegia; is a dystonia
Evidence codes: IEA electronic annotation

Associated genes (1):
- Y82E9BR.3 (ATP synthase c subunit): implicated via orthology, IEA based on ATP5MC3 (Hsa), ATPsynC (Dme)
